# KEGG_MEDICUS_REFERENCE_EXPOSURE_OF_PHOSPHATIDYLSERINE_TO_THE_OUTER_LEAFLET

Organism: Homo sapiens
Source: MSigDB 2026.2.Hs, KEGG MEDICUS pathways

Pathway Definition from KEGG: PtdSer(inner) -- scramblase -> PtdSer(outer). Exposure of phosphatidylserine to the outer leaflet. Pathway ID: N01753. Pathway type: Reference. Pathway class: nt06535 Efferocytosis.

Members (9):
ANO3, ANO6, XKR8, XKR4, ANO9, ANO7, ANO4, ANO5, XKR9

Exact source: N01753
